Decreased number of peripheral myelinated nerve fibers
Homo sapiens, Human Phenotype Ontology gene annotations

A loss of myelinated nerve fibers in the peripheral nervous system (in general, this finding can be observed on nerve biopsy).

Identifier: HP:0003380
Synonyms: Decreased number of large and small myelinated fibers; Decreased number of large and small myelinated fibres; Decreased number of peripheral myelinated nerve fibres; Loss of myelinated fibers; Loss of myelinated fibres
Parent terms: is a Abnormal peripheral myelination
Child terms with annotated genes: Decreased number of large peripheral myelinated nerve fibers (20); Decreased number of small peripheral myelinated nerve fibers (4)

Genes with this phenotype in their diseases (35):
- DHH (desert hedgehog signaling molecule): 46,XY gonadal dysgenesis-motor and sensory neuropathy syndrome (OMIM:607080, 1/1)
- DNM2 (dynamin 2): Charcot-Marie-Tooth disease dominant intermediate B (OMIM:606482)
- DNMT1 (DNA methyltransferase 1): hereditary sensory neuropathy-deafness-dementia syndrome (OMIM:614116)
- EGR2 (early growth response 2): Charcot-Marie-Tooth disease type 3 (OMIM:145900)
- FGD4 (FYVE, RhoGEF and PH domain containing 4): Charcot-Marie-Tooth disease type 4H (OMIM:609311, 2/2)
- FLRT1 (fibronectin leucine rich transmembrane protein 1): Spastic paraplegia-optic atrophy-neuropathy syndrome (ORPHA:320406, frequent)
- GAN (gigaxonin): giant axonal neuropathy 1 (OMIM:256850)
- GDAP1 (ganglioside induced differentiation associated protein 1): Charcot-Marie-Tooth disease, axonal, with vocal cord paresis, autosomal recessive (OMIM:607706); Charcot-Marie-Tooth disease axonal type 2K (OMIM:607831); Charcot-Marie-Tooth disease type 4A (OMIM:214400, 2/2)
- GJB1 (gap junction protein beta 1): Charcot-Marie-Tooth disease X-linked dominant 1 (OMIM:302800, 2/2)
- JPH1 (junctophilin 1): Charcot-Marie-Tooth disease axonal type 2K (OMIM:607831)
- KIF1A (kinesin family member 1A): neuropathy, hereditary sensory and autonomic, type 2A (OMIM:201300)
- KIF1B (kinesin family member 1B): Charcot-Marie-Tooth disease type 2A1 (OMIM:118210)
- KLC2 (kinesin light chain 2): Spastic paraplegia-optic atrophy-neuropathy syndrome (ORPHA:320406, frequent)
- LMNA (lamin A/C): Charcot-Marie-Tooth disease type 2B1 (OMIM:605588); Charcot-Marie-Tooth disease type 2B1 (ORPHA:98856, very frequent)
- MFN2 (mitofusin 2): Charcot-Marie-Tooth disease type 2A2 (OMIM:609260)
- MPV17 (mitochondrial inner membrane protein MPV17): mitochondrial DNA depletion syndrome 6 (hepatocerebral type) (OMIM:256810, 2/2)
- MPZ (myelin protein zero): neuropathy, congenital hypomyelinating, 2 (OMIM:618184, 1/1); Charcot-Marie-Tooth disease type 1B (OMIM:118200); Charcot-Marie-Tooth disease (OMIM:180800); 2 more
- MTRFR (mitochondrial translation release factor in rescue): Combined oxidative phosphorylation defect type 7 (ORPHA:254930, occasional)
- NEFL (neurofilament light chain): Charcot-Marie-Tooth disease type 1F (OMIM:607734)
- PMP22 (peripheral myelin protein 22): Charcot-Marie-Tooth disease type 1A (OMIM:118220); Charcot-Marie-Tooth disease (OMIM:180800); Charcot-Marie-Tooth disease type 3 (OMIM:145900)
- PNPT1 (polyribonucleotide nucleotidyltransferase 1): spinocerebellar ataxia type 25 (OMIM:608703, 1/1)
- PRX (periaxin): Charcot-Marie-Tooth disease type 4F (OMIM:614895); Charcot-Marie-Tooth disease type 3 (OMIM:145900)
- RAB7A (RAB7A, member RAS oncogene family): Charcot-Marie-Tooth disease type 2B (OMIM:600882)
- RAI1 (retinoic acid induced 1): PMP22-RAI1 contiguous gene duplication syndrome (ORPHA:477817, occasional)
- RETREG1 (reticulophagy regulator 1): neuropathy, hereditary sensory and autonomic, type 2A (OMIM:201300)
- SBF2 (SET binding factor 2): Charcot-Marie-Tooth disease type 4B2 (OMIM:604563)
- SCN9A (sodium voltage-gated channel alpha subunit 9): neuropathy, hereditary sensory and autonomic, type 2A (OMIM:201300)
- SH3TC2 (SH3 domain and tetratricopeptide repeats 2): Charcot-Marie-Tooth disease type 4C (ORPHA:99949, very frequent)
- SPG11 (SPG11 vesicle trafficking associated, spatacsin): hereditary spastic paraplegia 11 (OMIM:604360)
- TDP1 (tyrosyl-DNA phosphodiesterase 1): spinocerebellar ataxia, autosomal recessive, with axonal neuropathy 1 (OMIM:607250, 1/1)
- TFG (trafficking from ER to golgi regulator): hereditary motor and sensory neuropathy, Okinawa type (OMIM:604484)
- TRIM2 (tripartite motif containing 2): Charcot-Marie-Tooth disease type 2R (OMIM:615490)
- VPS13A (vacuolar protein sorting 13 homolog A): Choreoacanthocytosis (ORPHA:2388, occasional)
- VRK1 (VRK serine/threonine kinase 1): neuronopathy, distal hereditary motor, autosomal recessive 10 (OMIM:620542, 1/1)
- WNK1 (WNK lysine deficient protein kinase 1): neuropathy, hereditary sensory and autonomic, type 2A (OMIM:201300)

Further genes annotated to more specific terms (15):
- TYMP (thymidine phosphorylase)
- ELP1 (elongator acetyltransferase complex subunit 1)
- APTX (aprataxin)
- MME (membrane metalloendopeptidase)
- PLEKHG5 (pleckstrin homology and RhoGEF domain containing G5)
- SPTLC1 (serine palmitoyltransferase long chain base subunit 1)
- NTRK1 (neurotrophic receptor tyrosine kinase 1)
- RRM2B (ribonucleotide reductase regulatory TP53 inducible subunit M2B)
- LIG3 (DNA ligase 3)
- HSPB8 (heat shock protein family B (small) member 8)
- TWNK (twinkle mtDNA helicase)
- HK1 (hexokinase 1)
- SACS (sacsin molecular chaperone)
- POLG (DNA polymerase gamma, catalytic subunit)
- NGF (nerve growth factor)
